Disease: Ventricular Septal Defects
Species: Homo sapiens
Database: DisGeNET, all sources
UMLS: C0018818
Class: Congenital Abnormality

Score 0.3 or more (8):
- GATA4 (GATA binding protein 4)
- NKX2-5 (NK2 homeobox 5)
- SALL4 (spalt like transcription factor 4)
- CITED2 (Cbp/p300 interacting transactivator with ED-rich tail 2)
- IRX4 (iroquois homeobox 4)
- EPO (erythropoietin)
- PCSK5 (proprotein convertase subtilisin/kexin type 5)
- YES1 (YES proto-oncogene 1, Src family tyrosine kinase)

Score 0.1 to 0.3 (305):
GATA6, TBX1, TBX5, GATA5, GJA1, TBX3, DVL3, EP300, EVC, FGFR2, GPC3, GLI1, IGF1R, MEIS2, ROR2, PLAGL1, PTPN11, NR2F2, DGCR8, ABL1, ACADVL, ACVR2B, JAG1, ARCN1, ARVCF,
ATRX, BCR, BRAF, MYRF, CACNA1D, CAMK2A, CCND2, CHRM3, COL11A2, COMT, COX7B, COX15, CREBBP, CRKL, CTBP1, DDX11, DHCR7, DPH1, ATN1, DTNA, ECE1, ECHS1, ELN, ERCC2, ERCC3,
EXT2, FBN1, FBN2, GPC4, FGFR1, FOXF1, FOXC2, FLI1, FLNB, GDF1, GLI3, GNAO1, GP1BB, GTF2E2, GTF2I, HCCS, HNRNPK, HOXA13, HRAS, IGBP1, KCNA1, KRAS, LETM1, LIMK1, LRP2,
LRP5, LTBP2, MEOX1, MGAT2, MGP, KMT2A, MMP2, MMP14, NDUFA2, COXFA4, NDUFA9, NDUFA10, NDUFS1, NDUFS2, NDUFS3, NDUFV1, NDUFS4, NDUFS8, NDUFV2, NEUROD2, NODAL, NONO, NOTCH2, NOTCH3, SIX6,
PAH, PDHA1, PEX1, PEX6, PEX10, PEX12, PEX13, PEX14, PIK3CA, PIK3R2, POLA1, PPP1CB, MAPK1, MAP2K1, MASP1, PEX19, PEX2, PEX5, RAC1, RAD21, RAF1, RFC2, RIT1, RPL5, RPL11,
RPL15, RPL35A, RPS6KA3, RREB1, SCN2A, SCN4A, SDHA, SKIC2, SLC25A1, SMN1, SNRPB, SOS1, SOX2, SOX4, STIM1, CDKL5, STXBP1, SURF1, TALDO1, TFAP2B, NKX2-1, TKT, HIRA, UBE2A, UFD1,
KDM6A, CLIP2, WHCR, NSD2, WT1, ZIC3, RNF113A, KAT6A, SHOC2, KMT2D, MKKS, DGCR6, ESS2, SMC1A, NAA10, ARID1A, CDC45, PEX3, CASK, CDK13, TP63, FADD, PEX11B, BAZ1B, PIGQ,
SMC3, EFTUD2, LONP1, NRXN1, PEX16, CHST3, PIGL, GTF2IRD1, GDF3, SEC24C, SKIC3, CEP57, SEMA3E, TMEM94, ZEB2, FIG4, WASHC5, MED12, DGCR2, AKT3, GPC6, PQBP1, CD96, TRAIP, SLC19A2,
STAMBP, CPLX1, TXNL4A, PNKP, PUF60, TAB2, SPECC1L, LARS2, TGDS, KAT6B, NIPBL, AAR2, C2CD3, CNTNAP2, TCTN3, PHGDH, VPS33B, TBL2, CCDC22, IFT81, ANKRD11, NDUFA13, TACO1, PIGP, CCDC174,
LIPT1, DYNC2LI1, OTUD6B, RAB23, FGFRL1, WNT4, NDUFB11, DLL4, AHI1, BCOR, TMEM260, DYNC2I1, SETD5, FANCI, YY1AP1, SLC29A3, FOXRED1, CHD7, PEX26, PACS1, VAC14, HDAC8, NDUFA12, SMG9, HYMAI,
TTC7A, ARID1B, ARHGAP31, VIPAS39, PIEZO2, XYLT1, XYLT2, STRA6, NSD1, NXN, PORCN, FTO, NDUFAF5, THOC6, PALB2, SLC25A22, FRAS1, CEP290, SLC19A3, TRIM8, ADAMTS10, UBE3B, NEK9, NDUFAF2, FOXP4,
MTFMT, CANT1, B3GALT6, EVC2, MPLKIP, NDUFAF6, AMER1, B3GLCT, CCBE1, SIK1, CKAP2L, CEP120, ESCO2, VPS13B, PKD1L1, ARX, ASXL1, UBR1, TAPT1, HYLS1, JMJD1C, KANSL1, STPG4, RSPO2, FREM2,
CTU2, NDUFS7, GDF6, GTF2H5, PET100

Score below 0.1, mostly text-mined (113):
NFATC1 HEY2 ISL1 TBX20 ARSD ETS1 MTRR MYH7 NTRK3 RYR2 TGFBR2 TWIST1 WNT5A HAND1 CASZ1 CHDH MESP1 ACTC1 GRK2 ALB SLC25A5 APOE APP ARSA ASD1
RERE BMP2 CD80 CDH5 CPB1 CRP CTNNB1 DARS1 DECR1 DNMT3B DNTT EGFR FABP3 FGFR3 FN1 GH1 GRB2 HAS2 HMGN1 HOXA1 HOXB1 IGF1 IGF2 LRPAP1 SMAD2
SMAD3 SMAD7 MEF2C MTHFR MTR MYBPC3 NOTCH1 OPRD1 PAX2 PFKL PLN PRKCA PRKCB PSEN1 ROBO1 SLC6A4 SMN2 SOX9 TBX2 TCF21 LEFTY2 THBS1 TMSB4X TNXB SUMO1
VEGFA VEGFC AVSD1 SSPN ULK1 NRP1 FOXH1 TBX18 MATR3 REC8 SCO2 TSHZ1 TRDN YAP1 WDFY3 SIRT1 ZFPM2 PRPF31 TRIM33 KLF13 MEG3 RTN4 HOMEZ SENP2 CRELD1
NOX5 ADO PRRT2 TUBA3D ARSH MIR1-1 MIR181C MIR191 SNHG6 MIR421 MIR1233-1 MIR3691 STIN2-VNTR
